Set: Chronic pain
Species: Homo sapiens
Database: Enrichr library PheWeb 2019
Set type: genes mapped to variants associated with a trait
Resource: http://pheweb.sph.umich.edu/

Genes (23):
- ADCY1 (adenylate cyclase 1)
- ADGRB3 (adhesion G protein-coupled receptor B3)
- CDH13 (cadherin 13)
- DCDC2C (doublecortin domain containing 2C)
- EPHA7 (EPH receptor A7)
- EPHB6 (EPH receptor B6)
- GSDMC (gasdermin C)
- HLA-C (major histocompatibility complex, class I, C)
- IZUMO3 (IZUMO family member 3)
- LMBRD1 (LMBR1 domain containing 1)
- OCA2 (OCA2 melanosomal transmembrane protein)
- PRSS1 (serine protease 1)
- PXDN (peroxidasin)
- RASSF6 (Ras association domain family member 6)
- SAV1 (salvador family WW domain containing protein 1)
- SLC35F5 (solute carrier family 35 member F5)
- SUMF1 (sulfatase modifying factor 1)
- TP73 (tumor protein p73)
- TRBV28 (T cell receptor beta variable 28)
- TRBV30 (T cell receptor beta variable 30)
- TRPV6 (transient receptor potential cation channel subfamily V member 6)
- TUSC1 (tumor suppressor candidate 1)
- WNT4 (Wnt family member 4)
